# sperm ejaculation (GO:0042713)

Organism: Mus musculus
Source: miEAA, GO Annotations indirect mature

microRNAs (30):
mmu-miR-185-5p, mmu-miR-466h-5p, mmu-miR-466b-3p, mmu-miR-466m-5p, mmu-miR-3062-5p, mmu-miR-669m-5p, mmu-miR-3473a, mmu-miR-1187, mmu-miR-1b-5p, mmu-miR-181a-5p, mmu-miR-503-5p, mmu-miR-466k, mmu-miR-466c-3p, mmu-miR-466l-5p, mmu-miR-297a-5p, mmu-miR-466a-5p, mmu-miR-466d-5p, mmu-miR-16-5p, mmu-miR-24-3p, mmu-miR-466p-5p, mmu-miR-466i-5p, mmu-miR-466m-3p, mmu-miR-466e-5p, mmu-miR-882, mmu-miR-466j,
mmu-miR-29b-3p, mmu-miR-466n-5p, mmu-miR-466o-3p, mmu-miR-466p-3p, mmu-miR-5098
